Disease: autosomal recessive congenital ichthyosis 3
Species: Mus musculus
Database: Alliance of Genome Resources disease annotations
Description: An autosomal recessive congenital ichthyosis characterized by mild ichthyosis, fine scales on the scalp, face, trunk and limbs, dark brown adherent scales on the neck, elbow and knees, and hypohydrosis that has material basis in homozygous or compound heterozygous mutation in the ALOXE3 gene on chromosome 17p13.
Identifier: DOID:0060711
Synonyms: ALOXE3-RELATED CONDITION; ARCI3; COLLODION BABY, SELF-HEALING; lamellar ichthyosis 5; lamellar ichthyosis type 5; LI5
Parent terms: is a autosomal recessive congenital ichthyosis
Evidence codes: IEA electronic annotation

Associated genes (1):
- Aloxe3 (arachidonate lipoxygenase 3): implicated via orthology, IEA based on ALOXE3 (Hsa)
